Organism: Homo sapiens
Source: Enrichr library Rare Diseases AutoRIF ARCHS4 Predictions
Set type: genes associated with a disease
Resource: https://amp.pharm.mssm.edu/geneshot/

Genes (200):
HNRNPU, ATAD5, IARS1, HSPA9, NCAPG2, MAPK6, DTL, HNRNPF, CSE1L, CCNB1, EIF4E, PTGES3, LARP4, HSPA8, EIF2S1, NUP50, LYPLA1, STIL, HNRNPA2B1, WAPL, POLQ, GMPS, E2F8, AHCTF1, EXO1,
EPRS1, CHEK1, PLK4, GART, GINS1, WDR43, KIF2C, CLSPN, RAD51AP1, DDX21, QSER1, HELLS, ERCC6L, HSPD1, PCNA, MCM3, DEPDC1B, CCNB2, HNRNPC, CCT3, NDC1, SYNCRIP, NUF2, LRPPRC, POLE2,
FANCI, HMGB1, FANCB, NUDT21, U2SURP, ORC1, RFC3, G3BP1, MAD2L1, PARPBP, NASP, CENPE, RIF1, CHML, NCAPH, CDCA2, MCM7, MTHFD2, POLR3G, SLC16A1, CDC25A, PPP6R3, PAICS, TFAM, GMNN,
CNOT1, NAA50, MELK, TOPBP1, KNTC1, NPM1, RRM2, IPO7, HSP90AB1, SLC25A13, PPAT, FBXO5, GINS2, RFC4, POLA1, GGCT, SKA3, SKP2, NCAPG, DEPDC1, KIF15, BUB1B, SMC4, LDHB, DSCC1,
CCNC, ESCO2, CD2AP, MGME1, CCT6A, NUP107, ANAPC1, TOP2A, SLC38A1, ABCE1, HMGB3, KIF23, CBX5, MCM4, PRC1, TPR, PRDX3, CCT8, USP1, SMC3, MCM8, KIF4A, DKC1, CENPU, ASPM,
SRSF1, FANCD2, FEN1, TASOR2, SHCBP1, NAA15, NUP205, RBM27, NUP153, BUB1, TTK, TSR1, DEK, WRN, NOC3L, UTP20, SMC2, ARHGAP11A, ECT2, HMMR, PSAT1, MDN1, BARD1, CIP2A, SELENOI,
NEMP1, RAD18, HAUS6, NOLC1, PANK3, WDHD1, ZWINT, XRCC5, TARS1, DHX15, SRPK1, SERBP1, NUSAP1, HEATR1, DCP2, SRSF10, CKAP5, PRKDC, SPAG5, DHX9, DARS2, NUP155, CDC6, RAD54B, SUPT16H,
MCM10, CCT5, TTF2, LARS1, CCNA2, KIF14, ILF2, PRPF40A, TPX2, RRM1, USP7, KIF20B, VRK1, TMPO, ATAD2, JADE3, HNRNPR, KIF11, L1TD1, BLM, MASTL, RANBP2, CENPF, IPO5, XPO1

Gene set: Senter syndrome
